# P30/OHK

Organism: Homo sapiens
Source: Enrichr library DepMap CRISPR GeneDependency CellLines 2023
Set type: genes whose CRISPR knockout reduces the fitness of a cancer cell line
Resource: https://depmap.org/

Genes (526):
COX6B1, RPIA, FAF2, RGPD4, BARD1, EHMT2, PRR30, NKAPD1, USP18, MRPS30, CARS2, SLC31A1, COQ2, ZNF592, UQCC1, COX11, POLG, PRKRIP1, TEN1, IGFALS, NFATC1, MRPL58, EARS2, SLC4A7, SWSAP1,
ANKRD54, KDSR, UXS1, RTTN, AKT2, CTDNEP1, TKT, SH3GL1, HCCS, DICER1, DOLK, YEATS2, TRMT61A, MRPL24, SMARCD1, ATIC, HUS1, PFAS, CEP85, COQ5, GART, TAF3, COA6, FEM1A, VPS26A,
TPRKB, SHLD2, LRP8, NDUFS3, SDHA, MRPL9, ATP13A1, MRPS7, DOT1L, RARS2, TSC1, FH, C9orf78, SEPSECS, AK2, NDUFA13, ARID2, CA5A, CCP110, CENPO, ELOF1, MRPL18, RNF168, MNT, MFSD12,
CEND1, MARCHF5, COA5, B3GAT3, MTHFD1, DHODH, CENPP, SDHB, MRPS9, DPH6, IBA57, MIOS, KCTD10, PNKP, MRPL16, KGD4, EIF3K, FIS1, COP1, ZMYND8, LRPAP1, SLC25A26, KIF14, EIF5B, SETDB1,
OR10H5, NGLY1, CYC1, OR2M7, CDS2, MALSU1, AGAP9, PSENEN, MXRA7, NSMCE2, NDUFB4, DNLZ, TNNT2, TSEN34, PRDX6, PARS2, TFB1M, CEP55, LARS2, CTRB2, IGLON5, LENG8, UBE2T, SMURF2, COX6C,
DDX28, RTRAF, AURKAIP1, HBS1L, C3orf38, KRTAP4-3, PDXK, DROSHA, EMC1, EIPR1, NSRP1, BECN1, ATXN10, AIFM1, NMNAT1, TRAPPC2L, HSD17B12, DHX29, SDHAF2, TMEM242, EXOC6, RBSN, GATB, PRCC, TSC2,
TXNRD1, STRIP1, METTL1, MRPL12, UMPS, OTUD5, UQCC2, LIAS, SSBP1, SLF1, GFM2, MAPKAP1, ADSS2, TIMM10B, TFAP4, MRE11, MED24, MOG, HADHA, FAM168A, PPP6C, CCDC144A, CENPU, BRMS1, GCSH,
RAB10, BCS1L, CMIP, THOC6, CACNB3, CAD, TNPO1, PYM1, POLG2, KDM8, POLR1G, NPRL2, GPATCH1, CDC25A, CARM1, GADD45GIP1, TMX2, ERG, SLC7A5, RCC1L, KRTAP5-3, DCP2, IGLL1, UQCRQ, SFTA2,
G6PD, SMARCA4, ELF2, SLC35B2, POM121, RIF1, CUL2, APC, MED7, ERGIC1, VPS29, CDIN1, DPH1, EIF3L, GCLC, FDX1, TAF9, PPA2, HNRNPA2B1, KPNA2, VPREB1, SLX4, STT3A, MTERF4, SNRNP48,
VAC14, PNISR, FRAT2, ABHD11, OR1E2, PDCD6IP, SLC33A1, IMPDH2, PPCDC, WDR4, REV3L, ADAT3, TADA2B, SLC25A5, MED13L, MED19, TMEM41B, STN1, WDR48, WAC, POT1, MIMS1, RAD54L2, QRSL1, SLC25A51,
PAX5, RAB7A, PDCD6, MRPL54, RANBP3, KAT7, UBB, DENND4A, COA7, CCNC, FAM50A, DET1, ARID1A, SLX9, RFWD3, BTAF1, TAF13, MDM2, MRPS25, ERAL1, KRT31, PTBP1, RBM33, PMM2, BET1,
FARS2, EIF4E2, VPS45, PRAMEF18, UBE2G2, MED10, SLC5A3, SRM, ENO1, DARS2, MRPL15, NUDT16L1, PRORP, FPGS, MBTD1, PPCS, MRPS2, SREBF2, PIK3CD, NDUFA8, ZFAT, LIG1, SOWAHC, ORC3, CMTR2,
SLC3A2, HEMK2, OR2V1, CNOT2, WDR59, FANCD2, RANBP1, ZNF217, DDA1, SINHCAF, RABIF, CIRSR, MEF2D, IKZF1, NUFIP2, MIX23, LDLRAP1, PSMG1, IDH3A, MRPL23, CCDC77, WARS2, DPY30, CHTF18, GMNN,
DLD, VPS16, DCPS, SEPHS2, YTHDF2, KRTAP10-11, TOR2A, ACTR5, TIMM17A, EBF1, CDC50A, POLQ, PRRC2A, MRPL22, LCE3D, ELAVL1, MRPS28, TAF11, SEC62, PHF12, EDC4, UQCRB, OR10A4, FANCL, CPAP,
SSH2, BORCS8, MRPS18B, NFYA, LIPT2, IPPK, FANCI, PSMF1, COX5B, RAB6A, OR6C6, ATP1B3, ATF7, GIGYF2, TUBE1, MRPS26, GALE, TMEM208, GZMH, WASHC3, KRT6A, ISCA1, DPM2, DLST, COX19,
RPP25L, POC1A, COG2, LSM14A, USE1, GATC, SLC2A1, EEFSEC, HDAC1, PAXIP1, KRAS, PRPF39, SLC19A1, MBNL1, PTP4A1, TEFM, JMJD6, MRPL19, DDX39A, MINDY2, LDLR, CCND3, RNF40, VPS52, PTCD1,
UGDH, MYG1, OR4K1, OSGIN2, UBE3D, ACACA, MYB, LENG1, MED15, DMRTB1, MYBL2, SLC16A1, PTP4A2, HSD17B10, TWNK, TADA3, COG4, HNRNPA1, SKIC2, TSC22D2, PMVK, OR4C46, CHTF8, ATP6V0A2, MRPL11,
CXCL2, AHCYL1, MRPL20, CEP57, TUFM, RFK, TPK1, OXSM, CROCC, NAMPT, NAA35, STAG2, SUOX, RBM10, SETD1B, NSMCE1, DEPDC5, LIPT1, XRCC2, TAF6L, NXT1, MSI2, CD79B, TCERG1, RPUSD4,
CEP350, XRCC4, RIPK3, DPH2, MRPS17, SLC25A19, PCYT2, KRTAP10-9, GANAB, ATP5MG, IFITM2, MRPL47, UGP2, EP300, MT2A, UQCC3, ZFC3H1, CWC25, PALB2, SLC7A11, NABP2, C1D, FOXO3, TAF4, MRPS15,
SAR1A, ATP5ME, MRPL17, CBFB, NACA2, MOSMO, TEDC1, RBM18, MICOS10, ACSL3, MANF, MMGT1, GCLM, LSM12, TAFAZZIN, CAMLG, WDR73, SKIC3, GLRX5, CCDC12, DYRK1A, GET1, GET4, HIGD2A, ZNF143,
THRAP3, MBTPS2, MRPL44, MTG1, LRRC37A3, ERCC4, DMRTA2, AARS2, PEDS1, KHDC4, NFE2L3, RAD51B, CDH15, AQP7, FAAP100, MRPL46, UBE2V1, PIK3R4, METTL17, SUZ12, FBXL5, RABL2A, TAF5L, UNC45A, NSUN4,
BRIP1
